GO term: double-strand break repair via homologous recombination
Species: Bos taurus
Database: Gene Ontology annotations
Description: The error-free repair of a double-strand break in DNA in which the broken DNA molecule is repaired using homologous sequences. A strand in the broken DNA searches for a homologous region in an intact chromosome to serve as the template for DNA synthesis. The restoration of two intact DNA molecules results in the exchange, reciprocal or nonreciprocal, of genetic material between the intact DNA molecule and the broken DNA molecule.
Identifier: GO:0000724
Synonyms: HDR; homologous recombinational repair; homology-directed repair; HRR; Rad51-dependent recombinational repair; Rhp51-dependent recombinational repair
Parent terms: is a recombinational repair; is a double-strand break repair
Child terms with annotated genes: double-strand break repair via break-induced replication (7); double-strand break repair via synthesis-dependent strand annealing (6); replication-born double-strand break repair via sister chromatid exchange (2)
Aspect: biological process
Evidence codes: IBA biological aspect of ancestor; IEA electronic annotation; ISS sequence or structural similarity

Genes annotated directly (8):
- AUNIP (aurora kinase A and ninein interacting protein): involved in, ISS; IBA
- MCM9 (minichromosome maintenance 9 homologous recombination repair factor): involved in, ISS; IBA; IEA
- NABP2 (nucleic acid binding protein 2): involved in, ISS; IBA
- RAD51 (RAD51 recombinase): involved in, IEA; ISS
- RAD51D (RAD51 paralog D): involved in, ISS; IBA
- RBBP8 (RB binding protein 8, endonuclease): involved in, ISS
- SAMHD1 (SAM and HD domain containing deoxynucleoside triphosphate triphosphohydrolase 1): involved in, ISS
- XRCC3 (X-ray repair cross complementing 3): involved in, ISS

Genes annotated directly: involved in, IEA (29):
AP5S1, AP5Z1, ASTE1, ATM, BLM, CHD4, DMC1, EXD2, HELLS, HELQ, INIP, INTS3, KAT5, MBTD1, POLN, RAD50, RAD51AP1, RAD51B, RAD51C, RAD54L, RFWD3, RNF169, SLX4, SWI5, TOP3A,
XRCC2, YY1, ZFYVE26, ZMYND8

Genes annotated directly: involved in, IBA (14):
A0A3Q1MFW6 A0A3Q1MGF7 ANKLE1 FBH1 NABP1 NSMCE1 NUCKS1 PPP4C RECQL5 REV3L SEM1 SLX1A SWSAP1 WDR48

Genes annotated directly: involved in, IEA; ISS; IBA (5):
- MCM8 (minichromosome maintenance 8 homologous recombination repair factor)
- NSMCE2 (NSE2 (MMS21) homolog, SMC5-SMC6 complex SUMO ligase)
- TONSL (tonsoku like, DNA repair protein)
- RNF138 (ring finger protein 138)
- MMS22L (MMS22 like, DNA repair protein)

Genes annotated directly: involved in, IEA; IBA (4):
- BRCA1 (BRCA1 DNA repair associated)
- BRCA2 (BRCA2 DNA repair associated)
- PALB2 (partner and localizer of BRCA2)
- SFR1 (SWI5 dependent homologous recombination repair protein 1)

Genes annotated directly: involved in, IBA; IEA (4):
- GEN1 (GEN1 Holliday junction 5' flap endonuclease)
- RMI1 (RecQ mediated genome instability 1)
- NBN (nibrin)
- ERCC4 (ERCC excision repair 4, endonuclease catalytic subunit)

Further genes annotated to more specific terms (9):
MCM5, MUS81, RAD21, MCM7, NIPBL, CDC45, GINS4, MCM3, MCM6
